Autosomal recessive spastic paraplegia type 62 ORPHA:401785
Homo sapiens, Enrichr library Orphanet Augmented 2021

Set type: genes associated with a disease
Resource: http://www.orphadata.org/

Genes (101):
GANAB, MTFR1, POGLUT3, TMED2, RPN2, ICMT, UAP1, RARS1, TPX2, KIFC1, CEP55, SURF4, PBK, ARHGAP11A, ZWINT, CDCA8, MELK, IQGAP3, GGH, PRRC1, EXT2, ACTL6A, CCNB2, ETF1, TFG,
GMNN, TK1, CCNB1, AHCY, POFUT1, DDOST, SEC61A1, STT3A, SIGMAR1, IARS2, PRDX4, UGDH, PDIA5, KDELR2, TBL2, VANGL1, MTFR2, CALU, CDC45, PDIA3, PRMT5, GART, DPAGT1, PDIA4, TUBA1C,
TRAM2, NDC1, LRRC42, COPB2, ALDH18A1, KIF20A, MINPP1, SHC1, TCTN3, ENTPD7, AJUBA, PDIA6, KIF4A, PRDX3, MLEC, NCAPG, AURKA, KDELR3, SLC1A5, DARS2, CANX, CALR, GNPNAT1, ERLIN1, ZW10,
CDCA2, SACK1D, JPT2, LRRC59, RPN1, KIF11, P4HB, EBNA1BP2, CDK1, POC1A, TXNDC5, TLCD3A, COPB1, FAF2, HSP90B1, LDHA, RFWD3, RCN1, CDCA5, CDC20, ERLIN2, DTL, STEAP3, KIF23, RCC1,
OSTC
